MP:0000440 domed cranium
Mus musculus, Enrichr library MGI Mammalian Phenotype 2017

Set type: genes associated with a phenotype

Genes (64):
Arl6, Bicd2, C11ORF63, Ccn2, Cdon, Cetn2, Chst11, Col27a1, Col2a1, Csf1, Csf1r, Ctnnb1, Dlg1, Dnah5, Dscam, Erf, Fgfr3, Fgfrl1, Fos, Gldc, Gtf2ird1, Hdac4, Hspg2, Htt, Hydin,
Ihh, Itgb1bp1, Llgl1, Ltbp3, Mboat7, Mir140, Mks1, Mmp14, Myh10, Napa, Nek1, Nfix, Nme5, Nme7, Npr2, Npr3, Papss2, Pdcd6ip, Pfas, Phex, Psip1, Ptch1, Pth1r, Pthlh, Ptpn9,
Pygo2, Rnd3, Ryr1, Sh3pxd2b, Sox9, Stk36, Tcof1, Tnfrsf11a, TP53BP2, Trip11, Trp73, Tyrp1, Ulk4, Wwp2
